Organism: Caenorhabditis elegans
Source: WormBase phenotype annotations

Genes whose perturbation gives this phenotype (132):
- 21ur-11728 (ncRNA): (allele) WBPaper00043908
- 21ur-13027 (ncRNA): (allele) WBPaper00043908
- 21ur-14233 (ncRNA): (allele) WBPaper00043908
- acd-2 (DEgenerin Like): (allele) WBPaper00043908
- acr-10 (AcetylCholine Receptor): (allele) WBPaper00043908
- acr-11 (AcetylCholine Receptor): (allele) WBPaper00043908
- acr-15 (Acetylcholine receptor subunit alpha-type acr-15): (allele) WBPaper00043908
- acr-18 (AcetylCholine Receptor): (allele) WBPaper00043908
- acr-19 (AcetylCholine Receptor): (allele) WBPaper00043908
- acr-2 (Acetylcholine receptor subunit beta-type acr-2): (allele) WBPaper00043908
- acr-21 (AcetylCholine Receptor): (allele) WBPaper00043908
- acr-3 (Acetylcholine receptor subunit beta-type acr-3): (allele) WBPaper00043908
- acr-6 (AcetylCholine Receptor): (allele) WBPaper00043908
- acr-9 (AcetylCholine Receptor): (allele) WBPaper00043908
- apb-1 (AP complex subunit beta): (allele) WBPaper00043908
- asic-2 (Degenerin-like protein asic-2): (allele) WBPaper00043908
- bas-1 (Aromatic-L-amino-acid decarboxylase): (allele) WBPaper00043908
- basl-1 (Aromatic-L-amino-acid decarboxylase): (allele) WBPaper00043908
- C02D4.9 (ncRNA): (allele) WBPaper00043908
- C15C8.6 (Serpentine Receptor, class Z): (allele) WBPaper00043908
- C15C8.8 (uncharacterized protein): (allele) WBPaper00043908
- C27H5.10 (ncRNA): (allele) WBPaper00043908
- C27H5.9 (ncRNA): (allele) WBPaper00043908
- cat-4 (GTP cyclohydrolase 1): (allele) WBPaper00043908
- daf-5 (Ski protein homolog): (allele) WBPaper00043908
- dat-1 (Sodium-dependent dopamine transporter): (allele) WBPaper00043908
- del-1 (Amiloride-sensitive sodium channel subunit alpha;Degenerin del-1): (allele) WBPaper00043908
- del-4 (Amiloride-sensitive sodium channel): (allele) WBPaper00043908
- del-7 (Acid-sensing ion channel 1-like): (allele) WBPaper00043908
- del-9 (DEgenerin Like): (allele) WBPaper00043908
- delm-1 (DEgenerin Linked to Mechanosensation): (allele) WBPaper00043908
- delm-2 (DEgenerin Linked to Mechanosensation): (allele) WBPaper00043908
- dnc-1 (Dynactin subunit 1;Dynein associated protein domain-containing protein): (allele) WBPaper00043908
- dop-2 (Dopamine receptor 2): (allele) WBPaper00043908
- dop-3 (Dopamine receptor 3): (allele) WBPaper00043908
- eat-16 (RGS domain-containing protein;Regulator of G-protein signaling 7): (allele) WBPaper00043908
- egas-2 (EGF-like domain-containing protein): (allele) WBPaper00043908
- egas-3 (EGF-like domain-containing protein): (allele) WBPaper00043908
- egl-2 (Potassium voltage-gated channel protein eag): (allele) WBPaper00043908
- egl-21 (Carboxypeptidase E): (allele) WBPaper00043908
- egl-30 (Guanine nucleotide-binding protein subunit alpha): (allele) WBPaper00043908
- egl-36 (Potassium voltage-gated channel protein egl-36): (allele) WBPaper00043908
- egl-40: (allele) WBPaper00043908
- egl-44 (TEA domain-containing protein;Transcription enhancer factor-like protein egl-44): (allele) WBPaper00043908
- egl-9 (Hypoxia-inducible factor prolyl hydroxylase): (allele) WBPaper00043908
- ets-10 (ETS class transcription factor): (allele) WBPaper00043908
- flp-10 (FMRF-Like Peptide): (allele) WBPaper00043908
- flp-11 (SPLDEEDFAPESPLQ-amide): (allele) WBPaper00043908
- flp-12 (FMRF-Like Peptide): (allele) WBPaper00043908
- flp-16 (GQTFVRF-amide): (allele) WBPaper00043908
- flp-17 (FMRF-Like Peptide): (allele) WBPaper00043908
- flp-19 (WANQVRF-amide): (allele) WBPaper00043908
- flp-21 (GLGPRPLRF-amide): (allele) WBPaper00043908
- flp-28 (FMRF-Like Peptide): (allele) WBPaper00043908
- flp-33 (FMRF-Like Peptide): (allele) WBPaper00043908
- flp-6 (QQDSEVEREMM): (allele) WBPaper00043908
- gpa-1 (Guanine nucleotide-binding protein alpha-1 subunit): (allele) WBPaper00043908
- gpa-11 (Guanine nucleotide-binding protein alpha-11 subunit): (allele) WBPaper00043908
- gpa-12 (Guanine nucleotide-binding protein alpha-12 subunit): (allele) WBPaper00043908
- gpa-13 (Guanine nucleotide-binding protein alpha-13 subunit): (allele) WBPaper00043908
- gpa-14 (Guanine nucleotide-binding protein alpha-14 subunit): (allele) WBPaper00043908
- gpa-15 (Guanine nucleotide-binding protein alpha-15 subunit): (allele) WBPaper00043908
- gpa-16 (Guanine nucleotide-binding protein alpha-16 subunit): (allele) WBPaper00043908
- gpa-17 (G Protein, Alpha subunit): (allele) WBPaper00043908
- gpa-3 (Guanine nucleotide-binding protein alpha-3 subunit): (allele) WBPaper00043908
- gpa-4 (Guanine nucleotide-binding protein alpha-4 subunit): (allele) WBPaper00043908
- gpa-5 (Guanine nucleotide-binding protein alpha-5 subunit): (allele) WBPaper00043908
- gpa-6 (Guanine nucleotide-binding protein alpha-6 subunit): (allele) WBPaper00043908
- gpa-7 (Guanine nucleotide-binding protein alpha-7 subunit): (allele) WBPaper00043908
- gpa-8 (Guanine nucleotide-binding protein alpha-8 subunit): (allele) WBPaper00043908
- ins-15 (INSulin related): (allele) WBPaper00043908
- ins-16 (INSulin related): (allele) WBPaper00043908
- ins-30 (INSulin related): (allele) WBPaper00043908
- ins-31 (INSulin related): (allele) WBPaper00043908
- K11G12.9 (ncRNA): (allele) WBPaper00043908
- lev-8 (AcetylCholine Receptor): (allele) WBPaper00043908
- lon-2 (LONg): (allele) WBPaper00043908
- lov-1 (Location of vulva defective 1): (allele) WBPaper00043908
- M01A10.7 (ncRNA): (allele) WBPaper00043908
- mod-1 (Serotonin-gated chloride channel mod-1): (allele) WBPaper00043908
- nlp-12 (Neuropeptide-Like Protein): (allele) WBPaper00043908
- nlp-14 (Neuropeptide-Like Protein): (allele) WBPaper00043908
- nlp-15 (Neuropeptide-Like Protein): (allele) WBPaper00043908
- nlp-17 (Neuropeptide-Like Protein): (allele) WBPaper00043908
- nlp-18 (Neuropeptide-Like Protein): (allele) WBPaper00043908
- nlp-2 (Neuropeptide-Like Protein): (allele) WBPaper00043908
- nlp-20 (Neuropeptide-Like Protein): (allele) WBPaper00043908
- npr-1 (Neuropeptide receptor npr-1): (allele) WBPaper00043908
- npr-11 (Putative neuropeptide Y receptor 11): (allele) WBPaper00043908
- npr-2 (G-protein coupled receptors family 1 profile domain-containing protein): (allele) WBPaper00043908
- npr-3 (Neuropeptide receptor 3): (allele) WBPaper00043908
- npr-5 (G-protein coupled receptors family 1 profile domain-containing protein): (allele) WBPaper00043908
- ocr-4 (Ion transport domain-containing protein): (allele) WBPaper00043908
- ocrl-1 (Rho-GAP domain-containing protein): (allele) WBPaper00043908
- octr-1 (G-protein coupled receptors family 1 profile domain-containing protein): (allele) WBPaper00043908
- osm-9 (Ion transport domain-containing protein): (allele) WBPaper00043908
- pdl-1 (Phosphodiesterase delta-like protein): (allele) WBPaper00043908
- pmk-1 (Mitogen-activated protein kinase pmk-1): (allele) WBPaper00043908
- ser-1 (G-protein coupled receptors family 1 profile domain-containing protein): (allele) WBPaper00043908
- ser-2 (G-protein coupled receptors family 1 profile domain-containing protein;Tyramine receptor Ser-2): (allele) WBPaper00043908
- ser-4 (G-protein coupled receptors family 1 profile domain-containing protein): (allele) WBPaper00043908
- ser-7 (G-protein coupled receptors family 1 profile domain-containing protein): (allele) WBPaper00043908
- snf-10 (Transporter): (allele) WBPaper00043908
- snf-11 (Transporter): (allele) WBPaper00043908
- snf-2 (Transporter): (allele) WBPaper00043908
- snf-4 (pseudo): (allele) WBPaper00043908
- snf-6 (Sodium-dependent acetylcholine transporter): (allele) WBPaper00043908
- snf-7 (Transporter): (allele) WBPaper00043908
- snf-9 (Sodium-dependent nutrient amino acid transporter 1): (allele) WBPaper00043908
- sup-9 (Two pore potassium channel protein sup-9): (allele) WBPaper00043908
- syg-1 (Ig-like domain-containing protein;Synaptogenesis protein syg-1): (allele) WBPaper00043908
- T01B6.1 (uncharacterized protein): (allele) WBPaper00043908
- T19C4.12 (ncRNA): (allele) WBPaper00043908
- T19C4.17 (ncRNA): (allele) WBPaper00043908
- T19C4.19 (ncRNA): (allele) WBPaper00043908
- T19C4.5 (GLOBIN domain-containing protein): (allele) WBPaper00043908
- T19C4.t1 (tRNA-Leu): (allele) WBPaper00043908
- tdc-1 (Tyrosine decarboxylase): (allele) WBPaper00043908
- tom-1 (Lethal giant larvae homologue 2 domain-containing protein;V-SNARE coiled-coil homology domain-containing protein): (allele) WBPaper00043908
- tph-1 (Biopterin-dependent aromatic amino acid hydroxylase family profile domain-containing protein): (allele) WBPaper00043908
- trp-1 (Transient receptor ion channel domain-containing protein;Transient-receptor-potential-like protein): (allele) WBPaper00043908
- trp-2 (Transient receptor ion channel domain-containing protein): (allele) WBPaper00043908
- trp-4 (Ion transport domain-containing protein): (allele) WBPaper00043908
- trpl-2 (Ion_trans domain-containing protein): (allele) WBPaper00043908
- tyra-3 (G-protein coupled receptors family 1 profile domain-containing protein): (allele) WBPaper00043908
- unc-105 (Degenerin-like protein unc-105): (allele) WBPaper00043908
- unc-118: (allele) WBPaper00043908
- unc-127: (allele) WBPaper00043908
- unc-29 (Acetylcholine receptor subunit beta-type unc-29): (allele) WBPaper00043908
- W07E11.1 (glutamate synthase (NADH)): (allele) WBPaper00043908
- ZK1010.t1 (tRNA-Ser): (allele) WBPaper00043908
- ZK1290.18 (ncRNA): (allele) WBPaper00043908

Phenotype: backward point velocity increased
Animals exhibit increased velocity of backward translocation of any point along the animal's track from that observed for control animals.
Identifier: WBPhenotype:0002325
Parent terms: is a backward point velocity variant
